Gene list: Mental Retardation, X-Linked
Species: Homo sapiens
Database: Enrichr library DisGeNET
Set type: genes associated with a disease
Resource: https://www.disgenet.org

Genes (116):
- ABCG2 (ATP binding cassette subfamily G member 2 (JR blood group))
- ACSL4 (acyl-CoA synthetase long chain family member 4)
- AFF2 (ALF transcription elongation factor 2)
- AGFG1 (ArfGAP with FG repeats 1)
- AGTR2 (angiotensin II receptor type 2)
- ALAS2 (5'-aminolevulinate synthase 2)
- AP1S2 (adaptor related protein complex 1 subunit sigma 2)
- AR (androgen receptor)
- ARHGAP1 (Rho GTPase activating protein 1)
- ARHGEF9 (Cdc42 guanine nucleotide exchange factor 9)
- ARSD (arylsulfatase D)
- ARX (aristaless related homeobox)
- ATP6AP2 (ATPase H+ transporting accessory protein 2)
- ATR (ATR checkpoint kinase)
- ATRX (ATRX chromatin remodeler)
- BLTP1 (bridge-like lipid transfer protein family member 1)
- BRWD3 (bromodomain and WD repeat domain containing 3)
- CACUL1 (CDK2 associated cullin domain 1)
- CALCR (calcitonin receptor)
- CALR (calreticulin)
- CASK (calcium/calmodulin dependent serine protein kinase)
- CBLL2 (Cbl proto-oncogene like 2)
- CDKL5 (cyclin dependent kinase like 5)
- CHD3 (chromodomain helicase DNA binding protein 3)
- CHM (CHM Rab escort protein)
- COL4A5 (collagen type IV alpha 5 chain)
- CUL4B (cullin 4B)
- DIPK2B (divergent protein kinase domain 2B)
- DLG3 (discs large MAGUK scaffold protein 3)
- DTL (denticleless E3 ubiquitin protein ligase adapter)
- ELK1 (ETS transcription factor ELK1)
- F9 (coagulation factor IX)
- FAM120C (family with sequence similarity 120 member C)
- FGD1 (FYVE, RhoGEF and PH domain containing 1)
- FGF13 (fibroblast growth factor 13)
- FMR1 (fragile X messenger ribonucleoprotein 1)
- FTSJ1 (FtsJ RNA 2'-O-methyltransferase 1)
- G6PD (glucose-6-phosphate dehydrogenase)
- GDI1 (GDP dissociation inhibitor 1)
- GH1 (growth hormone 1)
- GPHN (gephyrin)
- GRIA3 (glutamate ionotropic receptor AMPA type subunit 3)
- HCFC1 (host cell factor C1)
- HSD17B10 (hydroxysteroid 17-beta dehydrogenase 10)
- HUWE1 (HECT, UBA and WWE domain containing E3 ubiquitin protein ligase 1)
- IL17RB (interleukin 17 receptor B)
- IL18RAP (interleukin 18 receptor accessory protein)
- IL1A (interleukin 1 alpha)
- IL1B (interleukin 1 beta)
- IL1RAP (interleukin 1 receptor accessory protein)
- IL1RAPL1 (interleukin 1 receptor accessory protein like 1)
- IL1RAPL2 (interleukin 1 receptor accessory protein like 2)
- IQSEC2 (IQ motif and Sec7 domain ArfGEF 2)
- KDM5C (lysine demethylase 5C)
- L1CAM (L1 cell adhesion molecule)
- LBX1 (ladybird homeobox 1)
- MAOA (monoamine oxidase A)
- MBD2 (methyl-CpG binding domain protein 2)
- MECP2 (methyl-CpG binding protein 2)
- MED12 (mediator complex subunit 12)
- MID2 (midline 2)
- MRX81 (mental retardation, X-linked 81)
- MRX82 (mental retardation, X-linked 82)
- MUL1 (mitochondrial E3 ubiquitin protein ligase 1)
- NCS1 (neuronal calcium sensor 1)
- NEXMIF (neurite extension and migration factor)
- NLGN4X (neuroligin 4 X-linked)
- NXF5 (nuclear RNA export factor 5)
- OCRL (OCRL inositol polyphosphate-5-phosphatase)
- OPHN1 (oligophrenin 1)
- PAK3 (p21 (RAC1) activated kinase 3)
- PAMR1 (peptidase domain containing associated with muscle regeneration 1)
- PCDH19 (protocadherin 19)
- PDC (phosducin)
- PHF6 (PHD finger protein 6)
- PHF8 (PHD finger protein 8)
- PHOX2A (paired like homeobox 2A)
- PJA1 (praja ring finger ubiquitin ligase 1)
- PLP2 (proteolipid protein 2)
- POU3F4 (POU class 3 homeobox 4)
- PQBP1 (polyglutamine binding protein 1)
- PRKN (parkin RBR E3 ubiquitin protein ligase)
- PTCHD1 (patched domain containing 1)
- RAB39B (RAB39B, member RAS oncogene family)
- RAB40AL (RAB40A like)
- RCOR1 (REST corepressor 1)
- RDXP2 (radixin pseudogene 2)
- REST (RE1 silencing transcription factor)
- RPS6KA3 (ribosomal protein S6 kinase A3)
- SHROOM4 (shroom family member 4)
- SLC16A2 (solute carrier family 16 member 2)
- SLC2A10 (solute carrier family 2 member 10)
- SLC6A8 (solute carrier family 6 member 8)
- SLC9A6 (solute carrier family 9 member A6)
- SMARCA1 (SNF2 related chromatin remodeling ATPase 1)
- SMARCA4 (SWI/SNF related BAF chromatin remodeling complex subunit ATPase 4)
- SMS (spermine synthase)
- SOX3 (SRY-box transcription factor 3)
- SYP (synaptophysin)
- TMEM185A (transmembrane protein 185A)
- TMEM47 (transmembrane protein 47)
- UBE2A (ubiquitin conjugating enzyme E2 A)
- UPF3B (UPF3B regulator of nonsense mediated mRNA decay)
- UXT (ubiquitously expressed prefoldin like chaperone)
- VCX3A (variable charge X-linked 3A)
- WNK3 (WNK lysine deficient protein kinase 3)
- WWOX (WW domain containing oxidoreductase)
- ZCCHC12 (zinc finger CCHC-type containing 12)
- ZDHHC15 (zDHHC palmitoyltransferase 15)
- ZDHHC9 (zDHHC palmitoyltransferase 9)
- ZMYM2 (zinc finger MYM-type containing 2)
- ZMYM3 (zinc finger MYM-type containing 3)
- ZNF41 (zinc finger protein 41)
- ZNF674 (zinc finger protein 674)
- ZNF711 (ZFX family zinc finger ZNF711)
- ZNF81 (zinc finger protein 81)
